# protein-glutamine N-methyltransferase activity (GO:0036009)

Organism: Homo sapiens
Source: miEAA, GO Annotations indirect mature

microRNAs (13):
hsa-miR-5699-3p, hsa-miR-20b-3p, hsa-miR-99a-5p, hsa-miR-5187-3p, hsa-miR-4478, hsa-miR-183-3p, hsa-miR-6748-3p, hsa-miR-4421, hsa-miR-26b-5p, hsa-miR-3929, hsa-miR-4427, hsa-miR-3120-5p, hsa-miR-4680-3p
